PMC9886955-41420 2023 1325 MOESM12 ESM.xlsx-H6 14AvsH6 NC-Unnamed 2 HMX1
Homo sapiens, Enrichr library Rummagene transcription factors

Study: PMC9886955
Set type: gene sets mined from supplementary tables of open-access papers
Resource: https://rummagene.com/

Genes (600):
AAMP, AARSD1, ABCC4, ABCF2, ABCF2-H2BK1, ABRAXAS2, ABT1, ACADS, ACKR3, ACOT9, ACOX2, ACOX3, ACP7, ACVR1, ADGRG1, ADSL, AFTPH, AGPAT3, AGXT, AHNAK, AHSA1, AK4, AK4P3, AK6, AK8,
ALAS1, ALCAM, ALDH1L1, ALDH2, AMACR, ANKAR, ANKZF1, ANP32E, ANPEP, ANXA1, ANXA4, APEX1, APLP2, APOC1, APOE, APP, AREG, ARFIP1, ARHGDIA, ARL13A, ARL8B, ARMC6, ARPC4, AS3MT, ATG4B,
ATIC, ATP13A5, ATP6V0A1, ATP6V0D1, ATP9A, AURKAIP1, B2M, B4GALT4, BASP1, BAZ1B, BCAM, BCCIP, BCORL1, BRAT1, BRIX1, CA4, CACYBP, CALCOCO2, CAPN13, CBR4, CCDC137, CCDC59, CCN1, CCNB1, CD151,
CD40LG, CD59, CD63, CD99, CDC50A, CDK7, CDK9, CDKAL1, CEP295, CFAP65, CGAS, CHEK2, CHFR, CHTOP, CIAPIN1, CKS1B, CLDN3, CLDN6, CLIC1, CLP1, CLSTN3, CLUH, CMTM6, CNBP, CNOT3,
COL12A1, COL18A1, COL2A1, COX7A2, COX7A2P2, CPA6, CPD, CPN2, CRABP2, CRB2, CRB3, CRIM1, CSE1L, CSNK2A1, CSNK2A3, CST3, CTBP2, CTHRC1, CTSA, CTSD, CTSL, CTSV, CWF19L1, CXADR, CXXC5,
CYB5A, CYCS, CYP4X1, DAAM1, DARS2, DBT, DCUN1D5, DDX20, DDX54, DECR1, DENND10, DENND10P1, DENR, DGAT1, DGLUCY, DHPS, DIS3, DKK1, DNAJC7, DNASE2, DNMT1, DPH2, DPM3, DPY19L1, DRG2,
DSC1, DUS1L, DUT, DYRK4, DYSF, EDA, EIF2AK4, EIF2D, EIF3M, EIF4A1, EIF4G1, EIF5A, EIF5AL1, ERAP1, ERCC2, EVC, F11R, F2RL1, FABP5, FABP5P3, FAM131B, FAM161B, FAR2, FARSB, FBLN1,
FBXL20, FDPS, FDXR, FEN1, FGA, FGFR4, FGG, FHIT, FKBP1A, FKBP1C, FKBP9, FMNL2, FRAS1, FREM2, FTL, GAL3ST2, GALNT2, GAP43, GBA1, GCLC, GEMIN5, GEMIN6, GEMIN7, GGPS1, GLDC,
GLIPR2, GLRX3, GMPS, GNA13, GNAI2, GOLGA5, GOLIM4, GPC1, GPC3, GPC4, GPI, GPX4, GRIA2, GRN, GTF2E1, GYG1, H1-0, H1-10, H1-2, H1-4, H1-5, H6PD, HAPLN3, HARS1, HGD,
HIBADH, HINT2, HK2, HMCES, HMGB1, HMGN2, HPS3, HSDL1, HSP90AB1, HSP90AB3P, HSPA1B, HSPA4L, HSPG2, IDH2, IFNGR1, IGF2R, IGFBP2, IGFBP7, IGSF3, IHH, IKBIP, ILKAP, IMPDH1, ITM2B, ITM2C,
ITPA, ITPR3, IVNS1ABP, JMJD6, JUNB, KDM5C, KIAA0319L, KPNA4, L3MBTL3, LAMA1, LAMA5, LAMB2, LAMP1, LARP1B, LDHA, LGALS3BP, LMNA, LNPEP, LRP1, LRP2, LTA4H, MACROH2A1, MACROH2A2, MAD2L1, MANBA,
MAP1B, MAT2A, MCMBP, MCPH1, MDK, MED12L, MELK, MELTF, METTL1, METTL17, MFF, MFGE8, MICAL2, MIS18A, MLH1, MME, MMP14, MPI, MPLKIP, MRFAP1, MRFAP1L1, MRPS15, MSMO1, MSTO1, MT1X,
MT2A, MTMR6, MTPN, MTRR, MVP, MXRA8, MYG1, MYL9, NAA10, NAA25, NAALAD2, NACAD, NACC1, NADK2, NAGPA, NDFIP1, NDOR1, NDUFB5, NEU1, NEXN, NIN, NIPSNAP2, NME1-NME2, NME2, NME2P1,
NNT, NPC2, NRIP3, NT5DC1, NTMT1, NUDCD1, OAT, OCLN, OGA, OSTM1, P3H2, PA2G4, PALLD, PAPOLA, PC, PCBP3, PCK2, PCMTD1, PDPR, PDRG1, PDZK1, PDZK1P1, PFAS, PFDN2, PFDN5,
PGAM1, PGAM4, PGK2, PGP, PGRMC1, PHLDB2, PLCB3, PLCL2, PLPP1, PLPP3, PLSCR1, POLB, POLD1, POLD3, POLR3A, POLR3D, POLR3E, POLR3G, PPA1, PPAN, PPAN-P2RY11, PPAT, PPIC, PPL, PPM1G,
PPME1, PPP6C, PRIM1, PRKAA1, PRMT3, PRMT9, PRPF38B, PRSS8, PSEN1, PSME3IP1, PTGES3L-AARSD1, PTMA, PTTG1IP, PUS7, QTRT1, RAB17, RAB27A, RAB3B, RAB5B, RACK1, RAD17, RALB, RALGAPA2, RAP1A, RBM28,
RBM34, RCCD1, RCN1, RDX, REEP6, REST, RFC5, RIMOC1, RIOK1, RIPK4, RMP64, RNF10, RNF167, RNF170, RNMT, ROR1, RPAP3, RPIA, RPL10A, RPL13, RPL13A, RPL14, RPL15, RPL17, RPL18,
RPL18A, RPL19, RPL23A, RPL24, RPL26, RPL26L1, RPL27, RPL28, RPL29, RPL3, RPL34, RPL36A, RPL36AL, RPL4, RPL6, RPL7, RPL7A, RPL8, RPRD1A, RPS11, RPS24, RPS6, RPS6KA3, RPS8, RPS9,
RPUSD2, RSBN1, RSL1D1, RSRC2, S100A10, S100A13, S100A14, SAE1, SBDS, SCARB2, SDHB, SEMA4D, SEPHS1, SEPTIN10, SERINC1, SERPINA1, SERPINB6, SFT2D2, SGO2, SH3GLB2, SH3PXD2B, SLC1A4, SLC25A18, SLC25A24, SLC2A14,
SLC2A3, SLC35B2, SLC35F6, SLC38A1, SLC38A10, SLC38A2, SLC38A7, SLC39A1, SLC44A1, SLC47A1, SLC47A2, SLC6A15, SLC7A7, SLC9A7, SLX4, SMARCAD1, SMG1, SMPDL3B, SMYD5, SNRNP48, SORD, SORL1, SOWAHC, SPATA20, SPEF2,
SPG21, SPINK1, SPINT2, SPPL2A, SPRING1, SPTLC3, SQSTM1, SRM, SRSF2, SSB, SSBP1, ST14, STAM, STK17B, STRAP, STRIP1, SUCLG2, SYNE3, SYTL2, TAX1BP1, TBCA, TCF3, TCP1, TDP2, TECPR2,
TFRC, TGOLN2, TINAGL1, TKT, TLE4, TM7SF2, TM9SF1, TMBIM1, TMEM106A, TMEM106B, TMEM128, TMEM164, TMEM41B, TMEM65, TMSB10, TNFRSF19, TNPO2, TOLLIP, TOM1L2, TOMM34, TPCN1, TPM2, TPP1, TPT1, TPT1P8,
TRIT1, TRMT1, TRNT1, TRPM7, TSC1, TSPAN14, TSPAN3, TSPAN6, TTC21B, TTC27, TTC3, TTLL12, TUBB2A, TYMS, UAP1, UBAP2, UBE2D2, UBE2E1, UBE2M, UBE2S, UBE2T, UBE3A, UBR7, UBXN1, UCK2,
UNC13C, UNC5B, UROD, USP26, UTP11, VAMP7, VAT1, VBP1, VIRMA, VLDLR, WBP2, WDHD1, WDR73, ZC3H15, ZC3H7A, ZC3HAV1, ZDHHC5, ZFAND5, ZFAND6, ZNF174, ZNF185, ZNF48, ZNF512, ZNF608, ZNF703
